# negative regulation of vasculogenesis

Organism: Homo sapiens
Source: Gene Ontology annotations
Aspect: biological process
Evidence codes: IEA electronic annotation; ISS sequence or structural similarity

Any process that stops, prevents or reduces the frequency, rate or extent of vasculogenesis.

Genes annotated directly (2):
- RTN4 (reticulon 4): involved in, ISS
- UCN2 (urocortin 2): involved in, IEA

Identifier: GO:2001213
Synonyms: negative regulation of vascular morphogenesis
Parent terms: is a negative regulation of cell differentiation; is a regulation of vasculogenesis
Regulates: negatively regulates vasculogenesis
